# histamine secretion by mast cell

Organism: Sus scrofa
Source: Gene Ontology annotations
Aspect: biological process
Evidence codes: IEA electronic annotation

The regulated release of histamine by a mast cell or group of mast cells.

Genes annotated directly (1):
- SLC18A2 (solute carrier family 18 member A2): involved in, IEA

Identifier: GO:0002553
Parent terms: is a histamine secretion involved in inflammatory response; is a establishment of localization in cell; is a exocytic process; part of mast cell degranulation
